GO term: regulation of DNA-templated DNA replication initiation
Species: Rattus norvegicus
Database: Gene Ontology annotations
Description: Any process that modulates the frequency, rate or extent of initiation of DNA-dependent DNA replication; the process in which DNA becomes competent to replicate. In eukaryotes, replication competence is established in early G1 and lost during the ensuing S phase.
Identifier: GO:0030174
Synonyms: DNA replication licencing; DNA replication licensing; regulation of DNA-dependent DNA replication initiation
Parent terms: is a regulation of DNA-templated DNA replication
Regulates: regulates DNA replication initiation
Child terms with annotated genes: negative regulation of DNA-templated DNA replication initiation (1); positive regulation of DNA-templated DNA replication initiation (1); regulation of mitotic DNA replication initiation (1)
Aspect: biological process
Evidence codes: IBA biological aspect of ancestor; IEA electronic annotation; ISO sequence orthology; ISS sequence or structural similarity

Genes annotated directly (6):
- Mcidas (multiciliate differentiation and DNA synthesis associated cell cycle protein): involved in, IBA; ISO
- Kat7 (lysine acetyltransferase 7): involved in, ISS; ISO
- Gmnn (geminin, DNA replication inhibitor): involved in, IBA; IEA; ISO
- Cdt1 (chromatin licensing and DNA replication factor 1): involved in, IEA; IBA; ISO
- Wrnip1 (WRN helicase interacting protein 1): involved in, ISS; IEA; ISO
- Ticrr (TOPBP1-interacting checkpoint and replication regulator): involved in, ISO

Further genes annotated to more specific terms (1):
- Cdk2 (cyclin dependent kinase 2)
